GO term: 1-phosphatidylinositol-4,5-bisphosphate 3-kinase activity
Species: Canis lupus familiaris
Database: Gene Ontology annotations
Description: Catalysis of the reaction: a 1-phosphatidyl-1D-myo-inositol 4,5-bisphosphate + ATP = a 1-phosphatidyl-1D-myo-inositol 3,4,5-trisphosphate + ADP + H+.
Identifier: GO:0046934
Synonyms: phosphatidylinositol-4,5-bisphosphate 3-kinase activity
Parent terms: is a phosphatidylinositol kinase activity
Aspect: molecular function
Evidence codes: IBA biological aspect of ancestor; IEA electronic annotation

Genes annotated directly (1):
- PIK3CG (phosphatidylinositol-4,5-bisphosphate 3-kinase catalytic subunit gamma): enables, IEA; IBA

Genes annotated directly: enables, IEA (4):
- PIK3C2A (phosphatidylinositol-4-phosphate 3-kinase catalytic subunit type 2 alpha)
- PIK3CA (phosphatidylinositol-4,5-bisphosphate 3-kinase catalytic subunit alpha)
- PIK3CB (phosphatidylinositol-4,5-bisphosphate 3-kinase catalytic subunit beta)
- PIK3CD (phosphatidylinositol-4,5-bisphosphate 3-kinase catalytic subunit delta)
